Gene set: MYO3
Species: Saccharomyces cerevisiae
Database: YeastEnrichr library PPI Hubs BioGRID 2018
Set type: interaction partners of the named gene

Genes (56):
ANK1 ARC19 ARC40 ARP2 BBC1 BCK1 BNI1 BNR1 BZZ1 CCR4 CDC28 CDC55 CLA4 CMD1 CSL4 DHH1 END3 GCN5 GIS2 GPM1 HEK2 HOF1 ISW1 LAS17 MET1
MET31 MTH1 MYO3 MYO5 NAB2 OSH2 PAN1 PUF3 ROX3 RRP4 RRP43 RVS167 SAP1 SBP1 SER1 SHE4 SRL1 SRO9 SRP21 SSA1 SSA2 SSB1 SSB2 SSN8 STD1
STE20 TDH3 UBP7 VAM6 VRP1 YSC84
